# protein kinase A (PKA) signaling pathway

Organism: Homo sapiens
Source: Rat Genome Database Pathway Ontology annotations
Evidence codes: ISO sequence orthology; TAS traceable author statement

Protein kinase A (PKA) signaling is a widely used intracellular pathway and the major route for channeling the cAMP signal. cAMP is regulated by adenylyl cyclases that produce it and phosphodiesterases that hydrolyze it. Compartmentalization of PKA signaling is mediated by the AKAP family of scaffold proteins that bring together the kinase, cAMP modulators and sometimes the targets.

Genes annotated directly (50):
- ADCY1 (adenylate cyclase 1): TAS PMID:18948702
- ADCY10 (adenylate cyclase 10): TAS PMID:18948702
- ADCY2 (adenylate cyclase 2): TAS PMID:18948702
- ADCY3 (adenylate cyclase 3): TAS PMID:18948702
- ADCY4 (adenylate cyclase 4): TAS PMID:18948702
- ADCY5 (adenylate cyclase 5): TAS PMID:18948702
- ADCY6 (adenylate cyclase 6): TAS PMID:18948702; ISO PMID:15579502
- ADCY7 (adenylate cyclase 7): TAS PMID:18948702
- ADCY8 (adenylate cyclase 8): TAS PMID:18948702
- ADCY9 (adenylate cyclase 9): TAS PMID:18948702
- AKAP1 (A-kinase anchoring protein 1): TAS PMID:14715913; TAS PMID:19319965
- AKAP10 (A-kinase anchoring protein 10): TAS PMID:14715913; TAS PMID:19319965
- AKAP11 (A-kinase anchoring protein 11): TAS PMID:14715913; TAS PMID:19319965; ISO PMID:18385542
- AKAP12 (A-kinase anchoring protein 12): TAS PMID:14715913; TAS PMID:19319965
- AKAP13 (A-kinase anchoring protein 13): TAS PMID:14715913; TAS PMID:19319965
- AKAP14 (A-kinase anchoring protein 14): TAS PMID:14715913; TAS PMID:19319965
- AKAP3 (A-kinase anchoring protein 3): TAS PMID:14715913; TAS PMID:19319965
- AKAP4 (A-kinase anchoring protein 4): TAS PMID:14715913; TAS PMID:19319965
- AKAP5 (A-kinase anchoring protein 5): TAS PMID:14715913; TAS PMID:19319965
- AKAP6 (A-kinase anchoring protein 6): TAS PMID:14715913; TAS PMID:19319965; ISO PMID:11296225
- AKAP7 (A-kinase anchoring protein 7): TAS PMID:14715913; TAS PMID:19319965; ISO PMID:17901878
- AKAP8 (A-kinase anchoring protein 8): TAS PMID:14715913; TAS PMID:19319965
- AKAP9 (A-kinase anchoring protein 9): TAS PMID:14715913; TAS PMID:19319965
- CRHR2 (corticotropin releasing hormone receptor 2): ISO PMID:15911134
- EZR (ezrin): TAS PMID:14715913
- GLP1R (glucagon like peptide 1 receptor): ISO PMID:10446905
- PALM2AKAP2 (PALM2 and AKAP2 fusion): TAS PMID:14715913; TAS PMID:19319965
- PDE10A (phosphodiesterase 10A): TAS PMID:17376027
- PDE11A (phosphodiesterase 11A): TAS PMID:17376027
- PDE1A (phosphodiesterase 1A): TAS PMID:17376027
- PDE1B (phosphodiesterase 1B): TAS PMID:17376027
- PDE1C (phosphodiesterase 1C): TAS PMID:17376027
- PDE2A (phosphodiesterase 2A): TAS PMID:17376027
- PDE3A (phosphodiesterase 3A): TAS PMID:17376027
- PDE3B (phosphodiesterase 3B): TAS PMID:17376027
- PDE4A (phosphodiesterase 4A): TAS PMID:17376027
- PDE4B (phosphodiesterase 4B): TAS PMID:17376027
- PDE4C (phosphodiesterase 4C): TAS PMID:17376027
- PDE4D (phosphodiesterase 4D): TAS PMID:17376027; ISO PMID:11296225
- PDE7A (phosphodiesterase 7A): TAS PMID:17376027
- PDE7B (phosphodiesterase 7B): TAS PMID:17376027
- PDE8A (phosphodiesterase 8A): TAS PMID:17376027
- PDE8B (phosphodiesterase 8B): TAS PMID:17376027
- PRKACA (protein kinase cAMP-activated catalytic subunit alpha): TAS PMID:14715913
- PRKACB (protein kinase cAMP-activated catalytic subunit beta): TAS PMID:14715913
- PRKACG (protein kinase cAMP-activated catalytic subunit gamma): TAS PMID:14715913
- PRKAR1A (protein kinase cAMP-dependent type I regulatory subunit alpha): TAS PMID:14715913
- PRKAR1B (protein kinase cAMP-dependent type I regulatory subunit beta): TAS PMID:14715913
- PRKAR2A (protein kinase cAMP-dependent type II regulatory subunit alpha): TAS PMID:14715913
- PRKAR2B (protein kinase cAMP-dependent type II regulatory subunit beta): TAS PMID:14715913

Identifier: PW:0000543
Parent terms: is a signaling pathway involving second messengers; is a serine/threonine-specific kinase mediated signaling pathway
